Organism: Homo sapiens
Source: Harmonizome dataset HMDB Metabolites of Enzymes
Set type: metabolite
Association: protein-metabolite associations by manual literature curation
Measurement: association by literature curation

Genes (42):
PLA2G4B, ATP8B3, PLSCR3, PLD3, PLA2G2D, PLA2G2E, PEBP1, PLTP, ATP9A, ABHD4, PLA2G6, SELENOI, ATP8A1, PLD4, PEMT, PLA2G12B, ATP8B4, ATP11C, ATP8A2, ATP10A, PLA2G10, ATP10D, PLSCR1, PLA2G2F, PLA2G4A,
PLD2, PLA2G3, PLSCR4, PLD1, PLSCR5, PLSCR2, ATP11B, PLA2G1B, PEBP4, CEPT1, ATP8B1, ATP10B, PLA2G5, PISD, ATP11A, ATP8B2, NAPEPLD

Set: PE(18:3(9Z,12Z,15Z)/22:4(7Z,10Z,13Z,16Z))
Link: http://www.hmdb.ca/metabolites/HMDB09174
